Vascular cells, Synovium
Mus musculus, singleCellBase

Papers: Distinct fibroblast subsets drive inflammation and damage in arthritis
Tissue: Synovium

Markers, PMID 31142839 (3):
- Pecam1 (platelet/endothelial cell adhesion molecule 1)
- Emcn (endomucin)
- Cdh5 (cadherin 5)
